GO term: R2TP complex
Species: Macaca mulatta
Database: Gene Ontology annotations
Description: A highly conserved protein complex comprised of two ATP-dependent DNA helicases (Rvb1p and Rvb2p in yeast, Pontin52 and Reptin52 in humans), Pih1p in yeast or PIH1D1 in humans, and Tah1 in yeast or RPAP3 in humans. The complex associates with Hsp90 and is thought to have a role in assembly of large protein or protein/nucleic acid complexes. In this role it is involved in multiple processes such as box C/D snoRNP biogenesis, phosphatidylinositol-3 kinase-related protein kinase (PIKK) signaling, RNA polymerase II assembly, and others.
Identifier: GO:0097255
Parent terms: is a protein-containing complex
Aspect: cellular component
Evidence codes: IBA biological aspect of ancestor; IEA electronic annotation

Genes annotated directly (5):
- RUVBL1 (RuvB like AAA ATPase 1): part of, IBA; IEA
- RUVBL2 (RuvB like AAA ATPase 2): part of, IEA
- PIH1D1 (PIH1 domain containing 1): part of, IEA; IBA
- RPAP3 (RNA polymerase II associated protein 3): part of, IEA
- PIH1D2 (PIH1 domain containing 2): part of, IBA
